hypoalgesia
Mus musculus (genes given as human orthologs), Harmonizome dataset MPO Gene-Phenotype Associations

decreased sensitivity to painful stimuli; can be due to chemical intervention, neuropathies or due to damage to soft tissue containing nociceptors or injury to a peripheral nerve; it can be primary (at the site of the injury) or secondary (in the surrounding undamaged area) (Mammalian Phenotype Ontology, MP_0003043)

Link: http://www.informatics.jax.org/searches/Phat.cgi?id=MP:0003043
Set type: phenotype
Association: gene-phenotype associations from phenotyping studies of knockout mice
Measurement: association by various assays depending on phenotype

Genes (123):
CLCN6, NAV2, BAMBI, HTR1F, CACNA1C, TRPM8, MECP2, PTPRZ1, ABCC4, GIT2, LGALS1, PCSK2, FAAH, P2RX3, CEP41, TSHZ3, FRZB, GRIA3, NPEPPS, HOXD1, TRPM3, ERBIN, PRKAR1B, HDC, TLR4,
PRLHR, ESR1, GRK5, CACNA1A, CACNA2D3, HDAC4, TACR1, TRPV1, ASIC3, CTSC, KCNA6, NGF, ADORA2A, SLC5A7, KCNIP3, FMR1, PRX, AGTR2, MADD, NTRK1, TRPV4, LPAR5, UCP2, UBE3B, HTR3A,
PTGS2, GABBR1, MYSM1, PTGER1, HOXB8, CLP1, IL10, CACNA1B, SLC6A9, MAP4K5, PROKR1, FXR2, TAC1, KDM8, CNR1, TRPA1, TRPC6, TRPV3, GBX1, GALR2, P2RX6, SLC6A2, PIRT, TPP1, LEP,
CDK5R1, RALBP1, NTSR2, ADCY8, PTGS1, CAPN7, CCKBR, EDNRB, BBS4, MMP9, ESR2, PPM1F, LXN, HOXB13, MRGPRD, KIF1A, NMUR2, BBS2, ADCY1, MGLL, FLNC, PTGIR, UCHL1, WHRN, SCN10A,
POMK, GRIK1, MYO7A, NF2, NDUFS4, CALCB, NDN, GRM5, GPR3, STOML3, SHANK3, VWA1, GRIA4, SPP1, GRIK5, RAC3, OPRM1, CPE, HMGN3, SRSF4, OSM, HTR7, BDKRB1
